Organism: Homo sapiens
Source: Harmonizome dataset DisGeNET Gene-Disease Associations
Set type: disease
Association: gene-disease associations curated from genetic association studies
Measurement: genetic association by data aggregation from genome-wide association and other genetic association studies

Genes (18):
- CHRM3 (cholinergic receptor muscarinic 3)
- ERGIC1 (endoplasmic reticulum-golgi intermediate compartment 1)
- FGF10 (fibroblast growth factor 10)
- FGFR2 (fibroblast growth factor receptor 2)
- ITGA6 (integrin subunit alpha 6)
- ITGB4 (integrin subunit beta 4)
- MYCN (MYCN proto-oncogene, bHLH transcription factor)
- NOTCH1 (notch receptor 1)
- PLAGL1 (PLAG1 like zinc finger 1)
- RFX6 (regulatory factor X6)
- SIN3A (SIN3 transcription regulator family member A)
- SLC2A1 (solute carrier family 2 member 1)
- SLC2A2 (solute carrier family 2 member 2)
- SLC2A5 (solute carrier family 2 member 5)
- SLC2A7 (solute carrier family 2 member 7)
- SLC5A1 (solute carrier family 5 member 1)
- STPG4 (sperm-tail PG-rich repeat containing 4)
- TTC7A (tetratricopeptide repeat domain 7A)

Set: Intestinal Atresia
Link: https://www.disgenet.org/browser/0/1/0/C0021828
